Organism: Gallus gallus
Source: miRDB v6.0
Method: targets predicted by MirTarget, scored from 50 to 100; a score above 80 is most likely real

Predicted targets, score 80 to 90 (23):
- ULK3 (unc-51 like kinase 3)
- COL20A1 (collagen type XX alpha 1 chain)
- TNR (tenascin R)
- SRC (SRC proto-oncogene, non-receptor tyrosine kinase)
- CCDC13 (coiled-coil domain containing 13)
- CCDC50 (coiled-coil domain containing 50)
- JAZF1 (JAZF zinc finger 1)
- H2AC34 (H2A clustered histone 34)
- FRMD4A (FERM domain containing 4A)
- EPB41L1 (erythrocyte membrane protein band 4.1 like 1)
- LPGAT1 (lysophosphatidylglycerol acyltransferase 1)
- INPP5E (inositol polyphosphate-5-phosphatase E)
- TSTD1 (thiosulfate sulfurtransferase like domain containing 1)
- TCF3 (transcription factor 3)
- GRIN2A (glutamate ionotropic receptor NMDA type subunit 2A)
- ABCC1 (ATP binding cassette subfamily C member 1)
- TTYH3 (tweety family member 3)
- CAMK1D (calcium/calmodulin dependent protein kinase ID)
- PLIN4 (perilipin 4)
- SLC30A6 (solute carrier family 30 member 6)
- LOC101752065 (angiopoietin-related protein 7-like)
- PHF6 (PHD finger protein 6)
- PDIA6 (protein disulfide isomerase family A member 6)

Predicted targets, score 90 to 100 (10):
KPNA4, NFASC, PYCR3, RBM14, RHOG2, SRGAP1, SSPN, TMEM98, ZC3H12C, ZNF628

Transcript models since retired from RefSeq, score 80 or more (29):
- XM_015298910
- XM_015279477
- XM_015296227
- XM_004947701
- XM_015298905
- XM_015292024
- XM_015290144
- XM_015290145
- XM_015298908
- XM_015298911
- XM_015272641
- XM_004943816
- XM_015298907
- XM_015298904
- XM_015298909
- XM_015296388
- XM_015279485
- XM_015290143
- XM_015286025
- XM_004943815
- XM_015290136
- XM_015279788
- XM_015296236
- XM_015298912
- XM_015290139
- XM_015296347
- XM_015290147
- XM_015290140
- XM_015296226

microRNA: gga-miR-7443-5p
